protein localization to pre-autophagosomal structure (GO:0034497)
Saccharomyces cerevisiae, YeastEnrichr library GO Biological Process 2018

Set type: genes annotated to a Gene Ontology biological process

Genes (16):
ATG11, YPT6, ATG18, ATG27, ATG21, ARL1, HSV2, ATG9, ATG8, ATG13, ATG17, ATG29, TRS85, YPT1, ATG23, TRS33
